Organism: Homo sapiens
Source: ChEA3 tissue library, upper GI
Content: genes co-expressed with the factor in samples of this tissue

Co-expressed genes (300):
LY6G6D, SNX18P8, RP11-809N8.5, RP11-520B13.8, MTCO2P11, C17orf107, DNM1P46, BRIP1, RP11-42D20.1, SAP25, RPS4XP21, CBX3P3, RP11-299L17.1, SPACDR, RHOJ, RPL7P60, AL358852.1, TTLL7, TRHDE, RP11-307O1.1, AC020983.5, ZMYND12, LRRC20, NUFIP1, PLSCR5,
RP11-153I24.5, SP6, RP11-296O14.2, NPW, RP11-778D9.4, RPL10P15, ANKRD13D, RWDD3, AIP, DPEP1, CATSPERT, RPL10P5, RP11-216N21.2, LHCGR, ZNF281, PDZD9, RBM18, EXT1, RP11-709A23.2, BMS1P11, CALHM2, KANSL2, NUBPL, NCAPG2, RPL7AP11,
CABP4, HOXC6, GOLGA1, SPRED3, SURF6, ZNF879, PRH1-PRR4, PCDHB10, URI1, RP11-448G4.2, UBE3B, METTL22, RP5-966M1.6, SPDYE3, BMS1P9, CPN2, MGARP, LCA5, RPL7, MTHFR, NGDN, VASN, RP11-51L5.2, LANCL2, RP11-424C20.2,
HTR2A, PPP1R27, KANK4, KLHL29, AC008522.1, AC005363.9, LDLRAD3, TMEM216, AC007347.1, ROR2, ARNT2, RSPO3, DISP1, GPC3, RP11-203I2.2, PNN, HS3ST5, SPACA7, B3GALNT1P1, TWIST1, TSPAN4, UAP1L1, C6orf163, PRDM11, GSTZ1,
GPR37, POLR3D, PURG, PPP1R12A, ITGB1BP1, PEMT, CTD-2666L21.3, SOCS5, SDR42E2, GSTM2, ARMC5, IRF5P1, LL0XNC01-116E7.5, PPP2R3C, COL9A1, NKAPL, FAM221B, RPL39P5, RRAS, BMS1P8, FGF2, PFDN4, PAPPA, RPL34, RPL5P34,
SETD4, COL16A1, OPN3, RPL26L1, USP26, NLGN1, C17orf67, TLE2, CDC26, RPS20P14, NUP37, SLC7A10, RP11-468H14.1, CTH, ZNF665, SPATA31C1, RPL17P3, RSPH14, TMC1, AC011742.5, MCRS1, RPL30P3, Z83313.1, GTF2IP20, USP9YP12,
PCDHB15, RP11-45P15.2, PDK2, SNRPD2P1, IMPDH2, RPS3AP23, FIGNL1, ZNF283, THAP12P9, PPIAP13, SYNE1, MIER2, SUSD5, HNRNPH3, RP11-466F5.9, PI4KAP2, NELL1, RP11-12M9.3, AKR7L, MMP17, RP11-508N12.3, NPC1L1, YEATS4, AUTS2, MZB1,
NT5C3AP1, RP11-290L7.3, S1PR2, AQP5, RP11-343H5.4, RPL36A-HNRNPH2, ZNF776, EEF1AKMT2, EIF3F, ZNF815P, MET, GEMIN8, SNX29, ZNF630, SREK1IP1, FBXO21, SHOX2, ALS2, PRH1, ADAMTS10, RP11-632C17__A.1, CTC-209L16.1, LRRC7, RP11-206L10.8, CPXM1,
TSLIG2, CORIN, F2, ACAT2, AKR1B1, SF3B6, CCNB2, C18orf63, DECR1, FAM218A, ZNF76, ANKRD62, RBPJ, GLIS1, RP11-452N17.1, AC005019.2, TRUB2, PTPRU, USP9YP30, METTL25, PMS2P4, ZIC1, NXN, ATP10B, PFKM,
DEPDC5, EMP3, RPS5, CCNH, IFT56, PDE8B, EEF1B2P4, GPRASP1, KIF20A, BEND6, TXN2, FANCE, DHRS4L2, STARD5, FMO3, CLEC11A, TRMT10C, NAT14, NDUFA10, RPSAP10, SULT1C5P, DAGLB, AC002310.17, FBXL7, FRG1EP,
FBXO17, PLEKHG4, CRISPLD1, AGXT, PTRHD1, SH3TC2, MAS1, RPL14P3, CDH10, TPRA1, PRKD2, P3H1, AP000705.8, GJB7, HS1BP3, ZNF552, DLK1, RP11-552F3.12, CDH11, PLEKHS1, ZNF252P, KCNE5, IL2RA, LUM, STX8,
POGLUT3, TSPYL3, RP11-705C15.2, DYRK2, ZNF721, ROBO2, SYT16, PAPSS2, AZU1, RP11-532L16.1, RPLP1, FIGN, COQ8B, ZNF229, RPL30, MBTPS1, RPL37A, RP11-6K23.1, RPL13P6, FLYWCH2, ATG7, LRIG3, LTBP4, TRIM16L, MUSTN1

Transcription factor: ZNF391 (zinc finger protein 391)
